# Human Exc L3 THEMIS ENPEP

Organism: Homo sapiens
Source: Enrichr library Allen Brain Atlas 10x scRNA 2021
Set type: marker genes of a cell type
Resource: https://portal.brain-map.org/

Up-regulated or higher (30):
- PRCP (prolylcarboxypeptidase)
- TXNL1 (thioredoxin like 1)
- ZNF215 (zinc finger protein 215)
- NHLRC2 (NHL repeat containing 2)
- LOC100506860
- RSU1 (Ras suppressor protein 1)
- RAD54B (RAD54 homolog B)
- CKMT1B (creatine kinase, mitochondrial 1B)
- ANKS6 (ankyrin repeat and sterile alpha motif domain containing 6)
- NUP93 (nucleoporin 93)
- LOC102724643
- SLC20A1 (solute carrier family 20 member 1)
- RTKN2 (rhotekin 2)
- LOC339874
- GOLGA3 (golgin A3)
- NFIC (nuclear factor I C)
- YTHDF3 (YTH N6-methyladenosine RNA binding protein F3)
- LOC105370610
- XKR9 (XK related 9)
- EIF4E (eukaryotic translation initiation factor 4E)
- CHD1L (chromodomain helicase DNA binding protein 1 like)
- TMPO (thymopoietin)
- MAK (male germ cell associated kinase)
- ACTN4 (actinin alpha 4)
- PIGL (phosphatidylinositol glycan anchor biosynthesis class L)
- IDE (insulin degrading enzyme)
- SLC25A37 (solute carrier family 25 member 37)
- FBXW8 (F-box and WD repeat domain containing 8)
- CNTNAP1 (contactin associated protein 1)
- UBE2E1 (ubiquitin conjugating enzyme E2 E1)

Down-regulated or lower (6):
FARP1, GNAL, GRIK3, ROBO2, SHISA9, XKR4
